# Insulin processing

Organism: Homo sapiens
Source: Harmonizome dataset Reactome Pathways 2014
Set type: pathway

The formation of mature insulin by proteolysis of the precursor preproinsulin. The signal sequence is first cleaved from preproinsulin to form proinsulin; proinsulin is then cleaved to release the C peptide, leaving the A and B chains of mature insulin linked by disulfide bridges. (Gene Ontology, GO_0030070)

Genes (26):
- CPE (carboxypeptidase E)
- CPN1 (carboxypeptidase N subunit 1)
- ERO1A (endoplasmic reticulum oxidoreductase 1 alpha)
- ERO1B (endoplasmic reticulum oxidoreductase 1 beta)
- EXOC1 (exocyst complex component 1)
- EXOC2 (exocyst complex component 2)
- EXOC3 (exocyst complex component 3)
- EXOC4 (exocyst complex component 4)
- EXOC5 (exocyst complex component 5)
- EXOC6 (exocyst complex component 6)
- EXOC7 (exocyst complex component 7)
- EXOC8 (exocyst complex component 8)
- INS (insulin)
- KIF5A (kinesin family member 5A)
- KIF5B (kinesin family member 5B)
- KIF5C (kinesin family member 5C)
- MYO5A (myosin VA)
- PCSK1 (proprotein convertase subtilisin/kexin type 1)
- PCSK2 (proprotein convertase subtilisin/kexin type 2)
- RAB27A (RAB27A, member RAS oncogene family)
- SLC30A5 (solute carrier family 30 member 5)
- SLC30A6 (solute carrier family 30 member 6)
- SLC30A7 (solute carrier family 30 member 7)
- SLC30A8 (solute carrier family 30 member 8)
- STX1A (syntaxin 1A)
- VAMP2 (vesicle associated membrane protein 2)

Link: http://www.reactome.org/PathwayBrowser/#/R-HSA-264876
